Malignant neoplasm of gastrointestinal tract
Homo sapiens, DisGeNET, curated associations

UMLS: C0685938
Class: Neoplastic Process

Associated genes (4):
- ERBB2 (erb-b2 receptor tyrosine kinase 2): score 0.40; CTD; 1 papers
- APC (APC regulator of Wnt signaling pathway): score 0.32; CTD; 1 papers
- HIC1 (HIC ZBTB transcriptional repressor 1): score 0.31; CTD; 1 papers
- GDF15 (growth differentiation factor 15): score 0.30; CTD; 1 papers
